Organism: Homo sapiens
Source: ChEA3 tissue library, hematopoietic
Content: genes co-expressed with the factor in samples of this tissue

Co-expressed genes (300):
AR, AMELX, FOLH1, CPNE4, KLK4, RP5-1173P7.1, STEAP1, TSPAN1, KLK3, PCDHA13, RP1-27C22.1, EHF, CLDN8, RP11-386M24.5, NPNT, RP11-22B10.3, RP11-64K7.1, KLK2, STX19, RP11-1J11.1, DNAH5, RP11-512G4.1, PCDHB12, RPL7P16, ELOVL2,
STEAP2, ST6GALNAC5, UBE2FP2, SLC4A4, RPS15AP34, LIFR, USP9YP6, DNAH8, RP11-726G23.12, MTCO1P28, SPINK7, NDUFB10P2, ZNF519P2, PCDHA7, RP11-689E3.2, GS1-304P7.2, CDS1, PCDHGB1, PMEPA1, CWH43, PCDHA3, CAMK2N1, RP11-810K23.7, OR11H3P, OR11J5P,
HOXA13, TGFB2, KCNG3, AIG1P1, AIDA, PCDHA6, SLC2A12, RP11-294C11.11, RP11-810K23.9, GABRB2, LDHAL6EP, MAL2, DPP4, DMXL1, UGT1A3, TRPM8, ARFGEF3, SLC45A2, RP11-744O11.2, CDC50B, GS1-304P7.1, AMACR, PABPC1L2B, PCDHA1, PCDHB5,
AGKP1, MAOA, UACA, NF1P7, TAS2R6P, NCSTNP1, OR51E1, MARK2P15, MYO6, OR51F1, DSP, SIX6, SLC9A2, CAMSAP2, OR52R1, TTC6, PPFIA2, AC002366.3, ZNF519P3, NF1P1, RP11-400K9.2, PIGFP3, OR51A8P, POTEJ, MTND1P23,
RFPL4AP6, MTAPP2, GOLM1, PATE3, MTND5P5, VDAC2P1, PRELID3BP8, VN1R31P, CTC-830E23.1, KLHL1, OR51G1, TMEFF2, GFPT1, SLC25A15P4, OR51C1, RP11-185N2.1, SLC25A6P5, ACSL3, RNF148, ESRP1, KLK12, GJA6P, IL20RA, ONECUT2, STXBP5L,
PCDHB18P, SOX14, GJB1, OR9N1P, MID2, PLET1, POTEG, LGR4, RP11-311B14.1, IBSP, PRSS48, TACSTD2, RAB6C, USP9YP25, RP5-905H7.6, AC018892.3, PURA, RAB25, PDLIM5, DUTP3, RP11-747E23.1, TSPAN8, DLX5, RP4-730D4.1, SMARCA1,
DKK4, COBLL1, RAP1BP1, PRSS35, RP11-1325J9.1, SLC38A11, ACP3, RP11-132A1.6, MEPE, RP11-712B9.5, DMP1, EEF1B2P8, KIAA1217, TFAP2A, DEFB132, GOLGA4, KCTD3, SSTR1, LRIG3, DNASE2B, FAR2P2, MIA3, SIX1, AFDN, OR51F2,
MYBPC1, FAT1, TSPAN12, TRGJP, SI, RP11-433A19.2, CCDC110, MYL1, RANBP3L, PIP, ARHGEF35, OR4H6P, SYT7, RNF133, COL10A1, MUC13, DLX1, RP11-810K23.10, CNTN3, AC008522.1, RP11-142C4.4, PLPPR1, RP5-1166A24.1, ALDH1A3, NAALADL2,
TUT7, NKX2-2, MB, RP11-556G22.1, RP11-573M3.4, RP5-916O11.3, ANKRD30A, EPHA6, CPE, POU2AF2, RP11-467J12.2, CXADRP3, KIF21A, MAPK4, RNF128, MTCO3P2, HS6ST2, CAMSAP3, NEFH, NXPE2P1, PCDHB3, MTND5P16, CKMT1B, RASSF10, PLA2G2A,
MTCO3P39, PTPN13, CDY19P, NECTIN3, LL0XNC01-220B11.1, FAM204CP, KCNS3, NF1P2, CKMT1A, PERP, MARK1, GUCY1A2, MICOS10P4, ATP8A2P1, C1orf116, DEFB109B, OTX2, ALDH3B2, POTEB, PHKA1, FKBP1AP2, CTB-95D12.1, C2CD4C, ZIC2, AC073109.2,
RP11-294C11.7, MTCO1P55, FAM241A, RP11-338O1.3, MTND1P16, PSMC1P13, SYT4, TRIM36, PCDH11X, CARS1P2, SLC39A6, BARX1, SLC7A2, SH2D5, PCDHGB3, SOX9, RP11-382A18.3, AZGP1, DUSP9, SMOC2, GRHL2, RP11-588D3.1, ANTXR1, FHIP1A, KITLG,
UGDH, SOX2, TDRP, RP11-325L12.5, RP11-768G7.1, NAP1L2, RP13-210D15.9, SERPINA3, MXRA5, GPRC5B, SMS, TRGC1, KIF5C, PCDHB10, POTEF, CDY6P, CCND1, SPARCL1, AC003989.4, HOXC13, EEF1A2, IMPG1, KRTAP26-1, TMEM54, ALCAM

Transcription factor: FOXA1 (forkhead box A1)
